MP_ECTOPIC_DIGITS
Mus musculus, MSigDB 2026.2.Mm, Mammalian Phenotype Ontology

positional abnormality of a digit

Exact source: MP:0000568

Members (6):
Zbtb16, Dkk1, Lrp4, En1, Wdr19, Tmem107
